GO term: regulation of synaptic transmission, GABAergic
Species: Rattus norvegicus
Database: Gene Ontology annotations
Description: Any process that modulates the frequency, rate or extent of GABAergic synaptic transmission, the process of communication from a neuron to another neuron across a synapse using the neurotransmitter gamma-aminobutyric acid (GABA).
Identifier: GO:0032228
Parent terms: is a modulation of chemical synaptic transmission
Regulates: regulates synaptic transmission, GABAergic
Child terms with annotated genes: negative regulation of synaptic transmission, GABAergic (12); positive regulation of synaptic transmission, GABAergic (20)
Aspect: biological process
Evidence codes: IBA biological aspect of ancestor; IDA direct assay; IEA electronic annotation; IMP mutant phenotype; ISO sequence orthology; ISS sequence or structural similarity

Genes annotated directly (17):
- Baiap3 (BAI1-associated protein 3): involved in, ISO
- Cln3 (CLN3 lysosomal/endosomal transmembrane protein, battenin): involved in, ISO
- Cnr1 (cannabinoid receptor 1): involved in, IMP PMID:19725112; IEA
- Cnr2 (cannabinoid receptor 2): involved in, IEA
- Cntnap2 (contactin associated protein 2): involved in, IEA
- Cntnap4 (contactin associated protein family member 4): involved in, ISO
- Crh (corticotropin releasing hormone): involved in, IMP PMID:22153590
- Dbi (diazepam binding inhibitor, acyl-CoA binding protein): acts upstream of or within, IDA PMID:3456171
- Kcnk2 (potassium two pore domain channel subfamily K member 2): involved in, ISS; ISO
- Nisch (nischarin): involved in, IMP PMID:16467528
- Npas4 (neuronal PAS domain protein 4): involved in, ISS; IEA; ISO
- Oprl1 (opioid related nociceptin receptor 1): involved in, IMP PMID:16788074
- Plcl1 (phospholipase C-like 1): acts upstream of or within, ISO | involved in, IBA
- Plcl2 (phospholipase C-like 2): acts upstream of or within, ISO | involved in, IEA; IBA
- Pnoc (prepronociceptin): involved in, IMP PMID:16788074; IMP PMID:22153590
- Slc38a1 (solute carrier family 38, member 1): involved in, ISS; IEA; ISO
- Usp46 (ubiquitin specific peptidase 46): involved in, IEA; ISO

Genes annotated directly: acts upstream of or within, ISO (5):
Drd2, Kras, Nf1, Phf24, Pten

Further genes annotated to more specific terms (29):
Adora1, Adora2a, Adra1a, Bdnf, Ca2, Ca7, Cckbr, Crhr1, Drd4, Erbb4, Gabrb3, Grik1, Hap1, Htr1b, Kif5b, Mdga1, Nalcn, Nlgn1, Nlgn2, Nps, Npy5r, Oxtr, Prkce, Slc6a1, Stxbp1,
Tac1, Tacr1, Zdhhc12, Zdhhc3
